2-Aminophenol
Homo sapiens, DSigDB

Evidence: PubChem bioassay activity

Targets (11):
- AHR (aryl hydrocarbon receptor): Potency 12.5893 uM; Potency 21.4035 uM; AhR Potency (uM) 23.111 uM
- CYP19A1 (cytochrome P450 family 19 subfamily A member 1): Potency 67.6838 uM
- HCRTR1 (hypocretin receptor 1)
- AR (androgen receptor): Potency 21.4035 uM
- CXCL8 (C-X-C motif chemokine ligand 8): Potency 66.8242 uM
- IDH1 (isocitrate dehydrogenase (NADP(+)) 1): Potency 20.5962 uM
- CFTR (CF transmembrane conductance regulator)
- NFE2L2 (NFE2 like bZIP transcription factor 2): Ratio Potency (uM) 5.58665 uM; Potency 13.3332 uM
- SENP8 (SUMO peptidase family member, NEDD8 specific)
- PADI4 (peptidyl arginine deiminase 4)
- TDP1 (tyrosyl-DNA phosphodiesterase 1): Potency 16.3601 uM
